Organism: Danio rerio
Source: FishEnrichr library GO Biological Process GeneRIF
Set type: genes linked to the term through PubMed papers that mention both

Genes (11):
igf2a egfra ghrb pappaa kitlga igf1 gsk3ba tp53bp2b tp53bp2a igf2b igf1ra

Gene list: insulin-like growth factor receptor signaling pathway (GO:0048009)
